Organism: Homo sapiens
Source: Harmonizome dataset HMDB Metabolites of Enzymes
Set type: metabolite
Association: protein-metabolite associations by manual literature curation
Measurement: association by literature curation

Genes (34):
- APOA1 (apolipoprotein A1)
- APOA4 (apolipoprotein A4)
- APOA5 (apolipoprotein A5)
- APOB (apolipoprotein B)
- APOC3 (apolipoprotein C3)
- APOE (apolipoprotein E)
- CD36 (CD36 molecule (CD36 blood group))
- CEL (carboxyl ester lipase)
- CES1 (carboxylesterase 1)
- CETP (cholesteryl ester transfer protein)
- CPT1A (carnitine palmitoyltransferase 1A)
- CPT1B (carnitine palmitoyltransferase 1B)
- CPT2 (carnitine palmitoyltransferase 2)
- DGAT1 (diacylglycerol O-acyltransferase 1)
- DGAT2 (diacylglycerol O-acyltransferase 2)
- LIPA (lipase A, lysosomal acid type)
- LIPC (lipase C, hepatic type)
- LIPE (lipase E, hormone sensitive type)
- LIPF (lipase F, gastric type)
- LIPG (lipase G, endothelial type)
- LPL (lipoprotein lipase)
- MGLL (monoglyceride lipase)
- MOGAT1 (monoacylglycerol O-acyltransferase 1)
- MOGAT2 (monoacylglycerol O-acyltransferase 2)
- MOGAT3 (monoacylglycerol O-acyltransferase 3)
- MTTP (microsomal triglyceride transfer protein)
- P4HB (prolyl 4-hydroxylase subunit beta)
- PLB1 (phospholipase B1)
- PNLIP (pancreatic lipase)
- PNLIPRP1 (pancreatic lipase related protein 1)
- PNLIPRP2 (pancreatic lipase related protein 2 (gene/pseudogene))
- PNPLA3 (patatin like domain 3, 1-acylglycerol-3-phosphate O-acyltransferase)
- PNPLA4 (patatin like domain 4, phospholipase and triacylglycerol lipase)
- SLC27A1 (solute carrier family 27 member 1)

Gene set: TG(16:0/20:3n6/20:4(5Z,8Z,11Z,14Z))
Link: http://www.hmdb.ca/metabolites/HMDB44350
